Organism: Homo sapiens
Source: ChEA3 tissue library, other lower GI
Content: genes co-expressed with the factor in samples of this tissue

Co-expressed genes (300):
BTBD2 AAR2 MEN1 ZFTRAF1 BRAT1 EEFSEC TBC1D13 IRF2BP1 PRKCSH AHDC1 NSMF MXD4 ZDHHC8 TUBG2 CTDSP1 SCYL1 SMPD4 ATG9A RAB11B MED24 TMEM115 CSNK1E PTPN23 CD99L2 ZNF853
POMGNT2 LRP3 WDR86 NCKAP5L NELFB ZNF358 NAGLU LTBP4 OBSL1 BIN1 CRTC1 AP2A1 IDUA C8orf58 TBC1D17 CYB5R3 CD81 SND1 STRN4 SORBS3 CARM1 SUPT5H TMEM8B NRBP1 CIZ1
CD99 SLC39A13 IKBKG RNF31 KLHDC8B SMARCB1 RARG CCDC22 GRINA ADAMTS7 UNC45A PDLIM1 SF3A2 PSMD3 FKBP8 IFT140 AXIN1 CTB-50L17.10 PLD3 SLC66A2 LGALS3BP DBN1 ATN1 KATNB1 DMWD
SCARF2 PGAP3 INTS5 PSMD2 UBA1 ADGRL1 EML3 RNF167 SSBP3 WDR18 PEX6 SIDT2 SCAF1 FKRP TMEM175 GTF3C5 SGSH LRFN3 PDLIM7 SF1 EGLN2 CACTIN MLF2 MCRIP1 SH3GL1
BRPF1 PPP5C MED16 OTUD5 FTSJ3 TSPAN9 UBTD1 PCIF1 EMD MEPCE WASF2 DAXX RIC8A MARCKSL1 SNX8 TPRA1 DCTN1 CDC42EP4 SIX5 DAPK3 TSC22D4 RTL8C ARHGDIA LZTR1 PCED1A
PALM RNF187 AP3D1 POLDIP3 RANBP3 USP36 WIZ FBLN1 NXN MUTYH NUMBL APBB1 CCDC8 KLHL17 AKR7A2 MAF1 USP5 CSNK1G2 BAG6 BMP1 FAM229A BCAR1 BOK GPSM1 SSBP4
CAPN1 DLGAP4 CCDC106 KLHL22 FAAP100 MYO1C AP2M1 SLC4A2 ZNF385A GDI1 MAGED1 CIC TGFB1I1 NPRL3 GDPD5 PLPPR2 PPIB OAF ATF4P3 PES1 ITPKC SMO CENPT MED12 CNOT3
RPL12 RAB34 TRIM65 PITPNM1 ULK1 RAB5C CAMKK1 PUF60 SEC13 MAGED2 EDC3 B4GALNT4 KCTD17 LTBP3 UBXN6 SF3B2 G6PD ATXN7L3 ATG2A XYLT2 SART1 EFEMP2 HDAC5 SF3B4 CEP164
MAN1B1 CLSTN1 LMF1 SERPINH1 DCAF15 PTMS HNRNPUL1 GNAI2 VPS16 MGRN1 USP20 EVI5L SMARCD2 DUS3L ZBTB48 TRAF7 SMARCC2 SYNGR1 HTRA2 CBARP ABCF3 CDIP1 CD2BP2 BAP1 MYPOP
NAB2 NAIF1 SGTA CNP ZYX CHPF SLC27A3 NATD1 P3H3 B3GAT3 USP11 DGCR2 TBC1D9B LRRC4B OLFML3 HSF1 PKN1 TIGD5 CACNB3 WBP2 ZNF446 DAGLA PPP1R12C RHBDD3 RNH1
DLG4 LMF2 SMOX GTPBP6 YIPF3 CUL7 LZTS2 SLC10A3 SP2 TRIP6 ZDHHC1 SNX15 NT5C3B NKIRAS2 CPSF4 PLEKHG3 PRDX2 C11orf24 GPC1 PNKD UBALD1 NAT9 SOX12 PLOD1 ERI3
NUP214 NFATC4 AEBP1 SCAP LSS ARMCX6 SNX21 SAMD1 NLGN2 AVPI1 FPGS AIP GEMIN4 GRWD1 PTOV1 RPS11 UBE2M CLCN7 SHISA5 SLC44A2 MED15 SLC25A6 FASTK MED25 PRMT1

Transcription factor: ZNF517 (zinc finger protein 517)
